Organism: Homo sapiens
Source: Enrichr library Rare Diseases AutoRIF Gene Lists
Set type: genes associated with a disease
Resource: https://amp.pharm.mssm.edu/geneshot/

Genes (46):
ABCB1, ABCG2, ACE, ADA, ADAR, ADARB1, ADK, ADO, ADORA2B, AK1, AMPD1, AMPD2, AMPD3, CA1, CA2, CD4, CRP, CYP2C8, G6PD, GCLC, GCLM, HEBP1, HMOX1, HPRT1, KEAP1,
MADD, MAF, MED1, MPO, MTOR, NAV1, NFE2L2, NQO1, PNP, PPARGC1A, PRKAR1A, PRKN, PRPS1, PYGM, RICTOR, SCD, SCN5A, SLC29A1, SLCO1B1, SPHK1, UGT1A3

Gene set: Adenosine monophosphate deaminase 1 deficiency
